Organism: Homo sapiens
Source: ChEA3 tissue library, other lower GI
Content: genes co-expressed with the factor in samples of this tissue

Co-expressed genes (300):
GPALPP1, UTP15, NAA15, ZNF681, KIF3A, ZNF568, MINDY2, THAP6, ZNF430, ZNF829, ZNF268, ARID4B, CEP97, TAF1B, TSLIG2, NETO2, BDP1, THAP5, ZNF431, MATCAP2, FRA10AC1, ZFP30, ZNF527, AGBL3, DNAL1,
RSF1, ZNF546, ZNF595, NEMF, PREPL, TSGA10, ZNF302, IFT81, IMPG2, CEP135, ZNF470, WDR17, ZNF714, ANKRD12, GJC1, REST, USP8, HOOK3, GSTCD, LRRC49, RPAP3, SCAI, BBIP1, GPR137C, KRR1,
SENP7, CCT6A3P, ZNF844, ZNF100, RGS17, SIX4, SLC25A30, SCML2, ANKRD26, AL356053.1, MTRNR2L12, ZNF616, MYLK3, CCDC138, AC074141.3, ZNF347, ZNF432, TRIM13, ZNF667, ZNF626, ODF2L, NOX4, KIAA0586, FCF1, ZNF85,
FBXL2, ZNF826P, GABRB3, KCNMB3, WNK3, RFTN2, ATAD5, KIF2A, DNAI4, RNF180, PPIL4, RBBP8, CEP128, ZNF529, RP11-382A20.3, MACO1, ZNF542P, CCDC15, FZD3, ESCO1, SRSF12, ZNF461, SGTB, ZNF382, STAU2,
IRAK1BP1, ZNF257, TMEM237, AGO3, C5orf24, ZNF175, ZNF850, C8orf34, ANKRD45, ZNF397, METTL14, SLC39A10, DCDC2, DBT, MTA3, SCLT1, SCAF11, CEP83, AFG2A, LYRM7, ZNF197, HOMER1, QTMAN, FBXO5, CCDC66,
MPV17L, PHIP, RUFY2, PCNX2, ZNF260, CEP290, ZNHIT6, ARID4A, U2SURP, NEK1, EXPH5, LLPH, RP11-64D22.1, PRKAA2, MTREX, MDM2, EXOSC6, CDC5L, SEPTIN14, NVL, PPM1K, DTWD2, ESF1, ZNF253, ZNF585B,
SLC10A7, IFT88, PROSER2, ATXN3, ZNF570, TRMT9B, ZNF43, ALG11, ZNF573, SWT1, ERBB4, CEP295, ZBTB25, RP11-313J2.1, ZFP37, ZNF221, SPAG1, ZNF439, ETFBKMT, KLHL14, POLN, ZNF559, PURA, TYW5, CCDC91,
RDX, RBM41, CLHC1, MTBP, GPATCH2, CCDC191, ZNF121, DNM1L, RBM25, PAPOLG, ZCCHC2, RSBN1L, ICE2, ZNF426, ZNF66, ABRAXAS1, ZNF607, MLANA, ZNF506, MMS22L, TMEM68, RO60, GVQW1, OTUD6B, CRIPT,
RBMXL1, ZNF234, ZNF675, EXOC1, TMEM67, WDR12, ZNF680, EPC1, IFT74, NPHP3, CARF, PGM2L1, CCDC90B, SKIDA1, TSEN2, CCDC148, ZNF135, RBM43, MRPL42, RTKN2, PCDHB13, PACRGL, TRDMT1, HAUS3, NPFFR1,
FBXO22, ZNF138, ZNF571, XIAP, GPR135, IFNW1, SNRNP48, ST8SIA5, ARB2A, TMEM232, ST8SIA1, KIF18A, COX18, GTPBP10, RPGRIP1L, APPBP2, ZNF678, SOX5, MIGA1, DHX40, PAFAH1B2, CEP112, CFAP20DC, CENPC, ZNF737,
UEVLD, GTF2H2, RP11-722G7.1, SMC5, CRPPA, CEP57L1, LCA5, FKBP14, TAF1D, TUBGCP5, SUV39H2, RSBN1, ZNF615, RUFY3, SEC22A, SCYL3, ZNF93, ZMYM1, ZNF136, IFT56, NLN, DTD2, THOC2, CFAP97, TVP23C,
ZNF486, PTCD2, ARL6, ZWILCH, ARHGAP29, ZBTB8A, MRE11, KIR3DX1, PIAS2, QTRT2, RBM39, DNAJC24, SPICE1, LCLAT1, FBXO45, SANBR, AK9, LHFPL5, ELP2, UACA, CACUL1, SAG, ZNF493, NSD3, ZNF708

Transcription factor: ZFP82 (ZFP82 zinc finger protein)
